Organism: Homo sapiens
Source: miEAA, MNDR precursor

microRNAs (99):
hsa-let-7a-2 hsa-let-7b hsa-mir-100 hsa-mir-101-1 hsa-mir-103a-1 hsa-mir-105-1 hsa-mir-106a hsa-mir-107 hsa-mir-10a hsa-mir-10b hsa-mir-124-2 hsa-mir-125b-1 hsa-mir-126 hsa-mir-128-1 hsa-mir-128-2 hsa-mir-129-1 hsa-mir-130a hsa-mir-130b hsa-mir-132 hsa-mir-134 hsa-mir-136 hsa-mir-137 hsa-mir-138-1 hsa-mir-140 hsa-mir-141
hsa-mir-142 hsa-mir-143 hsa-mir-145 hsa-mir-146a hsa-mir-148a hsa-mir-150 hsa-mir-152 hsa-mir-153-1 hsa-mir-154 hsa-mir-155 hsa-mir-15a hsa-mir-15b hsa-mir-16-1 hsa-mir-16-2 hsa-mir-17 hsa-mir-181a-1 hsa-mir-181b-1 hsa-mir-181c hsa-mir-182 hsa-mir-183 hsa-mir-184 hsa-mir-185 hsa-mir-18a hsa-mir-191 hsa-mir-192
hsa-mir-193a hsa-mir-194-1 hsa-mir-195 hsa-mir-197 hsa-mir-199b hsa-mir-19a hsa-mir-19b-1 hsa-mir-200a hsa-mir-204 hsa-mir-20a hsa-mir-21 hsa-mir-210 hsa-mir-217 hsa-mir-22 hsa-mir-221 hsa-mir-222 hsa-mir-223 hsa-mir-23a hsa-mir-23b hsa-mir-24-1 hsa-mir-24-2 hsa-mir-25 hsa-mir-26b hsa-mir-27a hsa-mir-27b
hsa-mir-28 hsa-mir-296 hsa-mir-29a hsa-mir-29b-1 hsa-mir-29b-2 hsa-mir-29c hsa-mir-301a hsa-mir-30a hsa-mir-320a hsa-mir-324 hsa-mir-331 hsa-mir-335 hsa-mir-33a hsa-mir-340 hsa-mir-342 hsa-mir-34a hsa-mir-363 hsa-mir-367 hsa-mir-9-2 hsa-mir-92a-1 hsa-mir-93 hsa-mir-96 hsa-mir-98 hsa-mir-99a

microRNA set: Leukemia chronic lymphatic susceptibility
